negative regulation of ERBB4 signaling pathway (GO:0120154)
Homo sapiens, miEAA, GO Annotations indirect mature

microRNAs (1):
- hsa-miR-484
